# dolichyldiphosphatase activity

Organism: Candida albicans SC5314
Source: Gene Ontology annotations
Aspect: molecular function
Evidence codes: IGI genetic interaction

Catalysis of the reaction: a di-trans,poly-cis-dolichyl diphosphate + H2O = a di-trans,poly-cis-dolichyl phosphate + phosphate + H+.

Genes annotated directly (1):
- CWH8 (Cwh8p): enables, IGI PMID:40919816

Identifier: GO:0047874
Parent terms: is a polyprenyl diphosphate phosphatase activity
